# sodium ion transport (GO:0006814)

Organism: Caenorhabditis elegans
Source: WormEnrichr library GO Biological Process AutoRIF
Set type: genes linked to the term through PubMed papers that mention both

Genes (31):
acd-1, apx-1, daf-11, deg-1, folt-1, folt-2, ipp-5, lag-2, lgc-55, lin-12, madd-2, mec-10, mec-2, mec-4, mec-6, nhx-1, nhx-2, nhx-4, oat-1, oct-2, odr-3, pbo-4, pept-1, slo-2, stl-1,
tax-2, tax-4, unc-1, unc-24, unc-40, unc-8
